Set: Cushing's syndrome
Species: Homo sapiens
Database: Enrichr library Rare Diseases GeneRIF ARCHS4 Predictions
Set type: genes associated with a disease
Resource: https://www.ncbi.nlm.nih.gov/gene/about-generif

Genes (200):
A1CF, ABCD1, ABTB2, ACADVL, ACO1, ACOD1, ACP2, ACSL1, ACSM5, ADH1B, AGPAT2, AGPAT3, AKT1, ALDH2, ALDH4A1, AMPD3, ANO6, ANPEP, AOX1, APOL6, ARHGAP31, ARHGEF10L, ARHGEF11, ATP13A3, ATRN,
BCL3, BOK, C1orf115, C1QC, C1R, C1S, C2, C4A, C4B, CCRL2, CD151, CD274, CD68, CDC42BPB, CDKN2B, CEBPB, CERS2, CFB, CHMP4B, CLPTM1, CNOT12, CREG1, CTSA, CTSD, CTSZ,
CXCL3, CYP27A1, DHX58, DRAM1, EHD1, EPAS1, EPHX1, FCGRT, FLVCR2, FNIP2, FOSL2, FURIN, G0S2, GAA, GAK, GASK1B, GCH1, GNS, GPR84, GRAMD1A, GRINA, GRN, GSN, H6PD, HDLBP,
HELZ2, HEXB, HNF4A, ICAM1, IER3, IL13RA1, IL1R1, IL27, INF2, IRAK2, ITPKC, KCNQ1, LACTB, LAMB2, LAMP1, LILRB4, LILRB5, LRP1, LRP10, LRP5, MAOA, MAPKAPK2, METRNL, MGAT1, MGAT4B,
MGLL, MLXIPL, MMP14, MMP19, MSC, MVP, MYO1C, MYO1D, NAGLU, NDST1, NECTIN2, NFE2L1, NFKB2, NIBAN2, NINJ1, NIPAL4, NR1H4, NUCB1, OAF, OASL, OGFR, OSGIN1, P4HB, PAPSS2, PC,
PDGFB, PDXK, PFKFB3, PIM3, PLAUR, PLEKHM2, PLXNB2, POR, PPARD, PSAP, PTGS2, PTPN1, PXDC1, RAB20, RAB5C, RASL11A, RBM47, RETSAT, RIPK1, RNF19B, RRAS, RRBP1, RXRA, SBNO2, SCARB1,
SDF4, SEC16B, SEC61A1, SELENOP, SIGLEC1, SLAMF7, SLC15A3, SLC38A10, SLC39A7, SNX9, SOCS3, SPHK1, SPSB1, SQOR, SQSTM1, SRC, STAR, STAT3, SULT2A1, SURF4, SUSD6, TAOK2, TBC1D2B, TBC1D9B, TFE3,
TGOLN2, TICAM1, TJP2, TLN1, TMBIM1, TMEM127, TMEM176A, TMEM176B, TMEM37, TMEM63B, TNF, TNIP1, TNS1, TNS2, TNS3, TOM1, TPCN1, TRAF1, TRIM25, TRIP10, USP12, XXBAC-BPG116M5.17, ZC3H12A, ZDHHC5, ZSWIM8
